Organism: Homo sapiens
Source: DSigDB
Evidence: PubChem bioassay activity

Targets (1):
- NFE2L2 (NFE2 like bZIP transcription factor 2): Ratio Potency (uM) 29.6644 uM

Compound: Kyselina-2,4-dinitrobenzenesulfonova
